negative regulation of excitatory postsynaptic potential
Rattus norvegicus, Gene Ontology annotations

Any process that prevents the establishment or decreases the extent of the excitatory postsynaptic potential (EPSP) which is a temporary increase in postsynaptic potential due to the flow of positively charged ions into the postsynaptic cell. The flow of ions that causes an EPSP is an excitatory postsynaptic current (EPSC) and makes it easier for the neuron to fire an action potential.

Identifier: GO:0090394
Synonyms: negative regulation of excitatory post-synaptic membrane potential; reduction of excitatory postsynaptic membrane potential
Parent terms: is a negative regulation of biological process; is a modulation of excitatory postsynaptic potential
Regulates: negatively regulates excitatory postsynaptic potential
Child terms with annotated genes: negative regulation of mini excitatory postsynaptic potential (2)
Aspect: biological process
Evidence codes: IDA direct assay; IEA electronic annotation; IMP mutant phenotype; ISO sequence orthology

Genes annotated directly (15):
- Mtmr2 (myotubularin related protein 2): involved in, IMP PMID:20410104
- Pten (phosphatase and tensin homolog): involved in, ISO
- Nlgn3 (neuroligin 3): involved in, ISO
- Cbln1 (cerebellin 1 precursor): involved in, IEA; ISO
- Sv2c (synaptic vesicle glycoprotein 2c): involved in, IMP PMID:15866046
- Sv2a (synaptic vesicle glycoprotein 2a): involved in, IMP PMID:15866046
- Npy2r (neuropeptide Y receptor Y2): involved in, IDA PMID:12055128
- Eif4a3 (eukaryotic translation initiation factor 4A3): involved in, IMP PMID:17632064
- Prkn (parkin RBR E3 ubiquitin protein ligase): involved in, IMP PMID:19033459
- Plk2 (polo-like kinase 2): involved in, IMP PMID:20802490
- Celf4 (CUGBP, Elav-like family member 4): acts upstream of or within, ISO
- Tmem25 (transmembrane protein 25): involved in, ISO
- Grm5 (glutamate metabotropic receptor 5): involved in, IDA PMID:17389377
- Lrrk2 (leucine-rich repeat kinase 2): involved in, IEA; ISO
- S1pr2 (sphingosine-1-phosphate receptor 2): acts upstream of or within, ISO

Further genes annotated to more specific terms (2):
Elovl4, Syne1
